Organism: Homo sapiens
Source: Gene Ontology annotations
Aspect: biological process
Evidence codes: IBA biological aspect of ancestor; IDA direct assay; IEA electronic annotation; IMP mutant phenotype; ISS sequence or structural similarity; NAS non-traceable author statement; TAS traceable author statement

Genes annotated directly (15):
- APOB (apolipoprotein B): involved in, IBA
- CD36 (CD36 molecule (CD36 blood group)): involved in, IMP PMID:10772654; TAS PMID:9568716; IBA; IEA
- LRP1 (LDL receptor related protein 1): involved in, NAS PMID:3266596
- MIA2 (MIA SH3 domain ER export factor 2): involved in, IMP PMID:27138255
- MIA3 (MIA SH3 domain ER export factor 3): involved in, IMP PMID:27138255
- MIR130B (microRNA 130b): involved in, IDA PMID:26501192
- MIR301B (microRNA 301b): involved in, IDA PMID:26501192
- PREB (prolactin regulatory element binding): involved in, ISS
- PRKCB (protein kinase C beta): involved in, TAS PMID:18981301
- SAR1B (secretion associated Ras related GTPase 1B): involved in, IDA PMID:32358066; IDA PMID:34015269; ISS; IEA
- SURF4 (surfeit 4): involved in, IMP PMID:29643117; IDA PMID:34015269; ISS; IEA
- UNC119 (unc-119 lipid binding chaperone): involved in, IDA PMID:21642972; IDA PMID:22085962; IBA; IEA
- UNC119B (unc-119 lipid binding chaperone B): involved in, IDA PMID:22085962; IBA; IEA
- VMP1 (vacuole membrane protein 1): involved in, IMP PMID:31526472; IEA
- ZDHHC17 (zDHHC palmitoyltransferase 17): involved in, IDA PMID:15603740

Shown not to apply (1):
- SAR1A (secretion associated Ras related GTPase 1A): involved in, IDA PMID:32358066

GO term: lipoprotein transport
The directed movement of any conjugated, water-soluble protein in which the nonprotein group consists of a lipid or lipids, into, out of or within a cell, or between cells, by means of some agent such as a transporter or pore.
Identifier: GO:0042953
Parent terms: is a protein transport; is a lipoprotein localization
